sperm entry (GO:0035037)
Drosophila melanogaster, FlyEnrichr library GO Biological Process GeneRIF Predicted zscore

Set type: genes predicted for the term from their co-expression with genes already linked to it

Genes (23):
pea polo ana1 mod(mdg4) rept Gen BubR1 asl mud Caf1-55 FLASH Cep135 Klp67A Hmr neb ball Incenp sub Chro Pbp49 CoRest Cap-D2 polybromo
